WAY-301384
Homo sapiens, Probes & Drugs

Targets (7):
- ALDH1A1 (aldehyde dehydrogenase 1 family member A1): biochemical pActivity 4.7
- DNAB: biochemical pActivity 4.51
- GAA (alpha glucosidase): biochemical pActivity 4.4
- MAPT (microtubule associated protein tau): biochemical pActivity 4.65
- RAD51 (RAD51 recombinase): biochemical pActivity 5.31
- RORC (RAR related orphan receptor C): biochemical pActivity 5.0
- TSHR (thyroid stimulating hormone receptor): biochemical pActivity 4.4
